Organism: Homo sapiens
Source: Harmonizome dataset DisGeNET Gene-Disease Associations
Set type: disease
Association: gene-disease associations curated from genetic association studies
Measurement: genetic association by data aggregation from genome-wide association and other genetic association studies

Genes (196):
ABO, ACE, ACHE, ACTB, ADA, ADAM7, AGT, ALB, ALOX5, AMZ1, APOA1, ARG1, ARHGEF10, ATM, ATP2A3, ATP2B1, BACE1, BCHE, BDNF, C3, CACNA1C, CALR, CAMP, CCL2, CCL3,
CCL4, CCR2, CCR5, CD80, CD86, CDKN1A, COLEC11, CR1, CSF3, CTSB, CTSL, CX3CL1, CYBB, CYP2B6, CYP51A1, DECR1, DHODH, DMD, DYSF, EBI3, EIF2S1, EIF2S2, EIF2S3, EPGN, FBN1,
FCN2, FDPS, FHIT, FN1, FOSL1, FOXO3, G6PD, GABPA, GAST, GCK, GEM, GGNBP2, GLUL, HEXIM1, HLA-A, HLA-DPB1, HLA-DRB1, HLA-G, HP, HSPA14, HSPA4, HSPD1, IFNG, IGF1, IL10,
IL12B, IL13, IL15, IL17A, IL18, IL1B, IL1RN, IL2, IL2RA, IL4R, IL6, IL7, ISG20, ITPR1, KIR2DL2, KIR2DS2, KIR3DL1, KNG1, KNTC1, KRT8, LGALS3, LGALS9, LMLN, LTA, LY6E,
MAP6, MASP2, MBD2, MBL2, MCU, MEF2A, MEF2D, MIF, MMP2, MMP9, MT-CO1, MT-CO2, MT-CYB, MYD88, NDUFA5, NFE2L2, NGF, NHS, NLRP3, NOS2, NPNT, NRF1, NT5E, OCA2, OTUB1,
P2RX7, PAEP, PANX1, PARP1, PCNA, PDE2A, PIK3CA, PIK3CB, PIK3CD, PIK3CG, PLCB1, PLCB4, PNP, POLG, POMC, PPARG, PPARGC1A, PPARGC1B, PPBP, PPP1R12A, PPP1R2C, PRL, PTGS2, PTPN22, PYCARD,
RABEP2, RAD51, RBM45, REN, RO60, ROS1, RPIA, RRAD, SBNO1, SBNO2, SDC4, SIRT1, SIRT2, SKIL, SLC11A1, SLC25A31, SMPD1, SOD2, SPINK1, SPN, SRM, STS, TCN2, TGFB1, THBS1,
TLR2, TLR4, TLR9, TMPRSS11D, TNF, TNFRSF1B, TNFSF11, TP53, TP63, TPI1, TRIM21, TRIM33, TWIST1, TYK2, UBAP1, VDR, VIM, VIP, VIPR1, VIPR2, VPS11

Gene list: Chagas Disease
A trypanosomiasis that is a tropical parasitic disease caused by the flagellate protozoan Trypanosoma cruzi, which is transmitted to humans and other mammals by an insect vector, the blood-sucking assassin bugs of the subfamily Triatominae (family Reduviidae), most commonly species belonging to the Triatoma, Rhodnius, and Panstrongylus genera. The symptoms include fever, fatigue, body aches, headache, rash, loss of appetite, diarrhea, vomiting, swelling of the eyelids and myocarditis. (Human Disease Ontology, DOID_12140)
Link: https://www.disgenet.org/browser/0/1/0/C0041234
